ATP6V1A (Homo sapiens): relations recorded in MSigDB transcription factor motif sets

ATP6V1A has its expression controlled by ARNT; E4F1; ESR1; ESRRA; FOXO4; GABPA; GABPB2; HSF1; HSF2; JUN; MAX; MEF2A; MYC; NF1; PAX4; REPIN1; RORA; SOX5; SREBF1.